hereditary spastic paraplegia 23
Xenopus tropicalis, Alliance of Genome Resources disease annotations

A hereditary spastic paraplegia that has material basis in variation in the chromosome region 1q24-q32.

Identifier: DOID:0110774
Synonyms: Abdallat Davis Farrage syndrome; Abdallat syndrome; Lison syndrome; spastic paraparesis, vitiligo, premature graying, characteristic facies; Spastic paraparesis-vitiligo-premature graying-characteristic facies syndrome; spastic paraplegia 23
Parent terms: is a autosomal recessive disease; is a vitiligo; is a hereditary spastic paraplegia; is a Facies
Evidence codes: IEA electronic annotation

Associated genes (1):
- dstyk (dual serine/threonine and tyrosine protein kinase): implicated via orthology, IEA based on DSTYK (Hsa)
